increased stereotypic behavior
Mus musculus, Mouse Genome Informatics, Mammalian Phenotype annotations of single-gene genotypes

more frequent incidence of repetitive, invariant, perseverative motor patterns that do not appear to be purposeful

Identifier: MP:0001409
Synonyms: increased stereotypic behaviour
Parent terms: is a stereotypic behavior
Child terms with annotated genes: increased horizontal stereotypic behavior (2); increased vertical stereotypic behavior (4)

Genes whose perturbation gives this phenotype (47):
- Arid1b (AT-rich interaction domain 1B): Arid1b<em1Iha>/Arid1b<+> PMID:28867767
- Gprasp2 (G protein-coupled receptor associated sorting protein 2): Gprasp2<tm1.1Jpe>/Y PMID:30926797
- Atp2b1 (ATPase, Ca++ transporting, plasma membrane 1): Atp2b1<Tg(Thy1-CHMP2B*)1Rene>/Atp2b1<Tg(Thy1-CHMP2B*)1Rene> PMID:27329763
- Crebbp (CREB binding protein): Crebbp<tm2Pkb>/Crebbp<tm2Pkb> PMID:26730956
- Arhgef11 (Rho guanine nucleotide exchange factor 11): Arhgef11<tm1.1Mak>/Arhgef11<tm1.1Mak> PMID:26512886
- Gpr88 (G-protein coupled receptor 88): Gpr88<tm1.2Ics>/Gpr88<tm1.2Ics> PMID:26188600
- Sh3rf2 (SH3 domain containing ring finger 2): Sh3rf2<tm1Zhxu>/Sh3rf2<+> PMID:30540932
- Arhgap32 (Rho GTPase activating protein 32): Arhgap32<tm1Taki>/Arhgap32<tm1Taki> PMID:26979507
- Bex3 (brain expressed X-linked 3): Bex3<em1Jjcar>/Bex3<em1Jjcar> PMID:33100228; Bex3<em2Jjcar>/Bex3<em2Jjcar> PMID:33100228
- Taok1 (TAO kinase 1): Taok1<em1Bcgen>/Taok1<+> PMID:37656623
- Gabrb3 (GABRB3, gamma-aminobutyric acid type A receptor subunit beta 3): Gabrb3<tm2.1Uru>/Gabrb3<tm2.1Uru> PMID:26627235
- Shank3 (SH3 and multiple ankyrin repeat domains 3): Shank3<tm1Yhj>/Shank3<tm1Yhj> PMID:21558424
- Slc9a9 (solute carrier family 9 (sodium/hydrogen exchanger), member 9): Slc9a9<tm2d(KOMP)Wtsi>/Slc9a9<tm2d(KOMP)Wtsi> PMID:29362376
- Pak2 (p21 (RAC1) activated kinase 2): Pak2<Gt(OST104058)Lex>/Pak2<+> PMID:30134165
- Cntnap2 (contactin associated protein-like 2): Cntnap2<tm1Pele>/Cntnap2<tm1Pele> PMID:21962519
- Jakmip1 (janus kinase and microtubule interacting protein 1): Jakmip1<tm1(KOMP)Vlcg>/Jakmip1<tm1(KOMP)Vlcg> PMID:26627310
- Shank2 (SH3 and multiple ankyrin repeat domains 2): Shank2<tm1.1Tmb>/Shank2<tm1.1Tmb> PMID:22699619
- Mecp2 (methyl CpG binding protein 2): Mecp2<tm1Jchr>/Y PMID:15492925; Mecp2<tm1Hzo>/Y PMID:12160743; Mecp2<tm1Hzo>/Mecp2<+> PMID:12160743; 1 more
- Fez1 (fasciculation and elongation protein zeta 1): Fez1<tm1Kei>/Fez1<tm1Kei> PMID:18647754
- Kif3b (kinesin family member 3B): Kif3b<tm1Noh>/Kif3b<+> PMID:31746486
- Hgs (HGF-regulated tyrosine kinase substrate): Hgs<tn>/Hgs<tn> PMID:6024256
- Tafa3 (TAFA chemokine like family member 3): Tafa3<em1Hssh>/Tafa3<em1Hssh> PMID:29184127; Tafa3<em1Hssh>/Tafa3<+> PMID:29184127
- Tcf20 (transcription factor 20): Tcf20<em1Jwji>/Tcf20<+> PMID:32510763
- Anks1b (ankyrin repeat and sterile alpha motif domain containing 1B): Anks1b<tm1b(KOMP)Wtsi>/Anks1b<tm1b(KOMP)Wtsi> PMID:28115237
- Tshr (thyroid stimulating hormone receptor): Tshr<hyt>/Tshr<hyt> PMID:11530227
- Elfn2 (leucine rich repeat and fibronectin type III, extracellular 2): Elfn2<tm1(KOMP)Vlcg>/Elfn2<tm1(KOMP)Vlcg> PMID:31485013
- Frrs1l (ferric-chelate reductase 1 like): Frrs1l<tm1b(EUCOMM)Hmgu>/Frrs1l<tm1b(EUCOMM)Hmgu> PMID:30692144
- Slc6a4 (solute carrier family 6 (neurotransmitter transporter, serotonin), member 4): Slc6a4<tm2.1Rbl>/Slc6a4<tm2.1Rbl> PMID:22431635
- Drd3 (dopamine receptor D3): Drd3<tm1Rmw>/Drd3<tm1Rmw> PMID:12044470
- Nexmif (neurite extension and migration factor): Nexmif<tm1(KOMP)Wtsi>/Y PMID:31704787
- Nlgn3 (neuroligin 3): Nlgn3<tm2.1Sud>/Y PMID:24995986; Nlgn3<tm1Sud>/Y PMID:24995986
- Grxcr1 (glutaredoxin, cysteine rich 1): Grxcr1<pi>/Grxcr1<pi>
- Zswim6 (zinc finger SWIM-type containing 6): Zswim6<tm1.2Itl>/Zswim6<tm1.2Itl> PMID:28433741
- Adnp (activity-dependent neuroprotective protein): Adnp<em1Ant>/Adnp<+>
- Htra2 (HtrA serine peptidase 2): Htra2<mnd2>/Htra2<mnd2> PMID:12009762
- Tnc (tenascin C): Tnc<tm1Sia>/Tnc<tm1Sia> PMID:8660327
- Tmem266 (transmembrane protein 266): Tmem266<tm1Nig>/Tmem266<tm1Nig> PMID:35574701
- Eif4ebp2 (eukaryotic translation initiation factor 4E binding protein 2): Eif4ebp2<tm1Klan>/Eif4ebp2<tm1Klan> PMID:23172145
- Cacna1c (calcium channel, voltage-dependent, L type, alpha 1C subunit): Cacna1c<tm2Itl>/Cacna1c<+> PMID:21878566
- Ccdc28b (coiled coil domain containing 28B): Ccdc28b<em1Jlba>/Ccdc28b<em1Jlba> PMID:35653384
- Lrfn2 (leucine rich repeat and fibronectin type III domain containing 2): Lrfn2<tm1.1Jaru>/Lrfn2<tm1.1Jaru> PMID:28604739
- Akr1c14 (aldo-keto reductase family 1, member C14): Akr1c14<tm1.1Penn>/Akr1c14<tm1.1Penn> PMID:34400844
- Pten (phosphatase and tensin homolog): Pten<tm1Rps>/Pten<+> PMID:25561290
- Slc6a3 (solute carrier family 6 (neurotransmitter transporter, dopamine), member 3): Slc6a3<tm2Mca>/Slc6a3<tm2Mca> PMID:15710042
- Fmr1 (fragile X messenger ribonucleoprotein 1): Fmr1<tm1Cgr>/Y PMID:26306459; Fmr1<tm1Rbd>/Y PMID:20011099
- Adgrl3 (adhesion G protein-coupled receptor L3): Adgrl3<Gt(S17-5H1)Sor>/Adgrl3<Gt(S17-5H1)Sor> PMID:22575564
- Hcn2 (hyperpolarization-activated, cyclic nucleotide-gated K+ 2): Hcn2<ap>/Hcn2<ap> PMID:19150498

Further genes annotated to more specific terms (4):
Impa1 Pdzd8 Syngap1 Zdhhc17
